spindle
Saccharomyces cerevisiae S288C, Gene Ontology annotations

The array of microtubules and associated molecules that forms between opposite poles of a eukaryotic cell during mitosis or meiosis and serves to move the duplicated chromosomes apart.

Identifier: GO:0005819
Parent terms: is a intracellular membraneless organelle; part of microtubule cytoskeleton
Child terms with annotated genes: spindle pole (28); aster (5); spindle microtubule (20); spindle midzone (11); mitotic spindle (26); meiotic spindle (4)
Aspect: cellular component
Evidence codes: HDA high-throughput direct assay; IBA biological aspect of ancestor; IDA direct assay; IEA electronic annotation

Genes annotated directly (14):
- ASE1 (Ase1p): is active in, IBA | located in, IEA
- BIK1 (Bik1p): is active in, IBA | located in, IDA PMID:2277073; IEA
- BIR1 (survivin): located in, IDA PMID:16381814
- CBF2 (Cbf2p): located in, IDA PMID:16381814
- CIK1 (Cik1p): located in, IDA PMID:11729143; IEA
- CLB2 (B-type cyclin CLB2): located in, IDA PMID:12972503
- ESP1 (separase): located in, IDA PMID:11149918
- IPL1 (aurora kinase): located in, IDA PMID:12566427; IEA
- NIP100 (Nip100p): is active in, IBA
- PDS1 (securin): located in, IDA PMID:11149918
- SLK19 (Slk19p): located in, IDA PMID:11533655
- TUB1 (alpha-tubulin TUB1): is active in, IBA
- TUB3 (alpha-tubulin TUB3): is active in, IBA | located in, HDA PMID:24390141
- TUB4 (gamma-tubulin): is active in, IBA

Genes annotated directly: located in, IEA (18):
DAD3, SPC19, MHP1, DAD1, KAR3, DAM1, STU1, SHE1, ASK1, CIN8, KIP1, SPC34, SLI15, NBL1, STU2, DAD2, DAD4, HSK3

Further genes annotated to more specific terms (35):
FIN1, MTW1, NUF2, YKR041W, CDC11, KIP3, SPC72, BFA1, YKL222C, DYN1, DSN1, CDC14, SPR28, SFI1, SPO13, PAC1, SGO1, DUO1, BIM1, CSM1, MPC54, APC1, NNF1, SPC98, BUB2,
MAD1, SLD7, IBD2, CDC15, DSL1, SPO21, CDC10, SPC97, CDC5, NSL1
